Organism: Danio rerio
Source: Gene Ontology annotations
Aspect: biological process
Evidence codes: IBA biological aspect of ancestor

Genes annotated directly: involved in, IBA (4):
slc17a7b slc17a8 slc17a6a slc17a6b

Further genes annotated to more specific terms (1):
slc18a2

GO term: neurotransmitter loading into synaptic vesicle
The active transport of neurotransmitters into a synaptic vesicle. This import is fuelled by an electrochemical gradient across the vesicle membrane, established by the action of proton pumps.
Identifier: GO:0098700
Synonyms: neurotransmitter import into synaptic vesicle; neurotransmitter uptake into synaptic vesicle; synaptic vesicle neurotransmitter loading
Parent terms: is a neurotransmitter transport; is a establishment of localization in cell; part of synaptic vesicle cycle
Child terms with annotated genes: aminergic neurotransmitter loading into synaptic vesicle (1)
